PIP2(18:1(11Z)/18:1(11Z))
Homo sapiens, Harmonizome dataset HMDB Metabolites of Enzymes

Link: http://www.hmdb.ca/metabolites/HMDB10075
Set type: metabolite
Association: protein-metabolite associations by manual literature curation
Measurement: association by literature curation

Genes (80):
ACAP1, ASAP1, ATP10A, ATP10B, ATP10D, ATP11A, ATP11B, ATP11C, ATP8A1, ATP8A2, ATP8B1, ATP8B2, ATP8B3, ATP8B4, ATP9A, CAVIN2, INPP5D, INPPL1, PIGA, PIGB, PIGC, PIGF, PIGG, PIGH, PIGL,
PIGM, PIGN, PIGO, PIGQ, PIGS, PIGT, PIGU, PIGV, PIGW, PIGX, PIGY, PIGZ, PIK3C3, PIK3CA, PIK3CB, PIK3CD, PIK3CG, PIP4P1, PIP4P2, PISD, PITPNA, PITPNB, PITPNC1, PITPNM1, PITPNM2,
PITPNM3, PLA1A, PLCB1, PLCB2, PLCB3, PLCB4, PLCD1, PLCD3, PLCD4, PLCE1, PLCG1, PLCG2, PLCH1, PLCH2, PLCXD1, PLCXD2, PLCXD3, PLCZ1, PLEKHA8, PLSCR1, PLSCR2, PLSCR3, PLSCR4, PLSCR5, PLTP,
PREX1, PTDSS1, PTDSS2, PTEN, TPTE2
